Organism: Mus musculus
Source: Mouse Genome Informatics, Mammalian Phenotype annotations of single-gene genotypes

Genes whose perturbation gives this phenotype (1):
- Adamtsl2 (ADAMTS-like 2): Adamtsl2<stb>/Adamtsl2<stb> PMID:3593827

Phenotype: impotence
persistent or recurrent inability to develop or to maintain a penile erection during sexual activity
Identifier: MP:0031646
Synonyms: absence of penile erection; erectile impotence; failure of penile erection; male sexual impotence
Parent terms: is a abnormal penile erection
